# Gitelman syndrome

Organism: Homo sapiens
Source: Alliance of Genome Resources disease annotations
Evidence codes: IAGP association of genotype and phenotype; IEA electronic annotation

A renal tubular transport disease that is has material basis in mutations in genes that produce proteins involved in the kidneys' reabsorption of salt (sodium chloride or NaCl) from urine back into the bloodstream, thus impairing the kidneys' ability to reabsorb salt, leading to the loss of excess salt in the urine (salt wasting).

Associated genes (4):
- CLCNKB (chloride voltage-gated channel Kb): implicated, IAGP PMID:11102542
- SLC12A3 (solute carrier family 12 member 3): implicated, IAGP PMID:16221718; IAGP | implicated via orthology, IEA based on Slc12a3 (Mmu)
- WNK4 (WNK lysine deficient protein kinase 4): implicated via orthology, IEA based on Wnk4 (Mmu)
- STK39 (serine/threonine kinase 39): implicated via orthology, IEA based on Stk39 (Mmu)

Identifier: DOID:0050450
Synonyms: familial hypokalemia hypomagnesemia; Gitelman's syndrome; GTLMNS; potassium and magnesium depletion; primary renotubular, hypokalemia-hypomagnesemia with hypocalciuria; SLC12A3-related condition
Parent terms: is a autosomal recessive disease; is a syndrome; is a renal tubular transport disease
